Organism: Rattus norvegicus
Source: Gene Ontology annotations
Aspect: molecular function
Evidence codes: EXP inferred from experiment; IBA biological aspect of ancestor; IDA direct assay; IEA electronic annotation; ISO sequence orthology; ISS sequence or structural similarity; NAS non-traceable author statement; TAS traceable author statement

Genes annotated directly (6):
- Pfkfb2 (6-phosphofructo-2-kinase/fructose-2,6-biphosphatase 2): enables, TAS PMID:1652483; IDA PMID:18039179; IEA; ISS; 2 more
- Pfkl (phosphofructokinase, liver type): enables, TAS PMID:12482582
- Pfkfb1 (6-phosphofructo-2-kinase/fructose-2,6-biphosphatase 1): enables, IDA PMID:1339450; EXP PMID:2848802; IDA PMID:7619077; IEA; 3 more
- Tigar (TP53 induced glycolysis regulatory phosphatase): enables, IEA; IBA; ISO
- Pfkfb4 (6-phosphofructo-2-kinase/fructose-2,6-biphosphatase 4): enables, IDA PMID:1651918; IEA; IBA
- Pfkfb3 (6-phosphofructo-2-kinase/fructose-2,6-biphosphatase 3): enables, TAS PMID:9202288; IEA; ISS; IBA

Complexes and other annotated entities (2):
- 6-phosphofructo-2-kinase/fructose-2,6-biphosphatase 2 complex: enables, NAS PMID:15581487
- 6-phosphofructo-2-kinase/fructose-2,6-biphosphatase 4 complex: enables, ISS

GO term: fructose-2,6-bisphosphate 2-phosphatase activity
Catalysis of the reaction: D-fructose 2,6-bisphosphate + H2O = D-fructose-6-phosphate + phosphate.
Identifier: GO:0004331
Parent terms: is a sugar-phosphatase activity
